microRNA: gga-miR-1460
Species: Gallus gallus
Database: miRDB v6.0
Method: targets predicted by MirTarget, scored from 50 to 100; a score above 80 is most likely real

Predicted targets, score 80 to 90 (397):
TRPC4, SGCB, NUDT5, USP16, ORC5, NTN4, FBXO28, FOXD1, RAI2, LPL, FFAR4, C2orf49, TUBE1, BMP5, DCLK1, CD99, SYT15, TBPL1, MAT2B, IL2, ELAVL4, SAR1B, PAFAH1B1, KLHDC7A, NOL9,
SCN3A, FGF13, PPP2R5E, TFAP2A, AGAP1, TDP2, GUCY1A2, HSPA5, PAPPA, KDM4C, ZBTB43, BHLHE23, SUN1, CDR2L, AOX1, ADAMTS18, GNB1L, TRPC5, TOR4A, KAT6A, PTPN21, NDUFAF7, MTMR7, MOCOS, DCBLD2,
ECM2, CLDN16, PARP8, GRIA4, PNN, ARL13B, HEATR5A, CGGBP1, YY2, GPR155, PAXIP1, TPPP, HOMER1, WWC2, GREB1, NRG3, CCDC6, KIAA1328, CDH8, ITIH5, RNF38, TFAP2B, DMXL1, LOC770271, SCPEP1,
EOMES, RERG, ARHGAP39L, RGS7BP, PRDM5, TCEB3, PLLP, MYZAP, KRT9, MED28, TUBGCP4, TOMM70, GPR22, ERCC5, KRIT1, GORAB, MINAR1, C17orf67, PPP1R2, CREBL2, ISCA1, PTPN2, SMAD7B, DDI2, CYB5R2,
SCN9A, SOX7, SLC25A10, EFCC1, SOX1, TNR, RNF19A, ENDOUL, GULP1, IFNAR1, ARL3, MOSPD1, CRYBA1, FAM76B, LECT1, TMEFF1, ABCA9, ANKRA2, KCNT2, IMPA2, ABRA, SF3B1, HOXA1, CADNL, PAPD5,
ARL8A, HMMR, RIMS1, GNAZ, ZCRB1, C3orf38, SKIDA1, TSPAN6, AQP4, TBC1D4, CNOT11, ATP6V1H, ZDHHC23, EP300, CA3, KCNV1, SH3KBP1, EPHB2, BEND4, KNDC1, MTM1, FAM184A, E2F5, TCAIM, SEC24D,
USP7, ARMC1, NSUN3, GNG11, RNF44, HIVEP2, HS3ST1, PLK4, CREB3L2, METTL25, CHRAC1, CCDC84, MRPS36, SLC4A10, SEMA4D, SEC23B, GNG4, PANX2, LOC422895, KBTBD3, FOXO4, FRMD1, IFNGR2, STRN3, CAMK2D,
HEPH, UBQLN1, CHCHD3, LOC121106448, APP, UQCRB, LOC107049580, CFAP90, NADK2, GABRA2, JAM2, DICER1, CLINT1, SLC45A4, ID2, CD81, MYPN, DHX29, C6orf106, ANXA8L1, TRIAP1, NR6A1, KLHL15, CENPU, SMARCA5,
ADAM23, PRELID3B, SNRPB2, ADPRHL1, TRPV6, ACSL1, ZC3H12A, NAALADL2, TRADD, RWDD1, RBM26, TCIM, MORC1, PRRG1, GPALPP1, BNIP2, CLDN11, CNTN4, ANP32E, GPR171, PP2D1, PLXDC2, ESYT2, KIAA2013, AMOTL1,
PRDM6, TSNARE1, LRP2, CFAP57, ANKRD46, ATAD1, HOXC12, NEXMIF, ULK2, STK17B, ANKRD12, C4H4ORF46, ZPBP1, ANKRD33B, LOC426385, HSD3B1, MRPL37, PLPP7, TCEB1, LAS1L, RTCA, XKR6, MAML1, FPGT, STON2,
HBZ, NFIB, ROCK2, HNRNPD, SDR42E2B, PCDH10, DDX27, BCAT1, MKX, KNOP1, PLCG2, AMPD3, PPARA, UTS2, TRMT13, ITPK1, TRIB2, BDNF, ABCC9, ARNTL, PDIA6, MLLT3, TSPAN15, ANK3, MCM3AP,
SLC1A3, SORCS3, LOC107049447, ARHGEF9, KLHL40, INSYN2B, UBE2U, COL5A1, LRRC7, ITGA4, PIGM, MBTPS1, IQSEC1, EVC, ACTR8, PSMD1, PPIP5K1, KCNA6, MGARP, ATXN3, TCTEX1D2, AFF4, LURAP1L, CELF4, C3H1ORF115,
UBLCP1, TUSC1, PDE7B, RAB38, TIMM8A, PIK3R4, CLIP1, SF3A3, RAB1B, GFOD2, RAP1GAP2, PEX11G, LOC100857333, CCDC112, MAFG, DPP7, ALMS1, RIMS2, PARVB, DHRS7B, UBE3A, MRPL46, EPHA6, LOC107052159, KCNG4,
VWC2, EPHA5, DUS4L, STXBP6, STX18, ATF7IP, ABRAXAS2, TP53BP1, TMEM131, LEMD2, NOL8, MSI2, GALT, DSG4, TRAM2, CA6, OSTM1, SMC4, CEMIP, PRKD1, RTN4, EIF3A, SNX29, FAM20C, CDK8,
RFNG, TUBGCP5, SLC9A6, ECE1, ABL1, KLHL34, MCU, BUB3, OPTN, DPM1, LCMT1, RASL11AL, DHX32, CDAN1, PDSS1, CALML4, SAMD4A, KDM6A, ZNF608, RAB3C, CRTAP, GARNL3, PTGS2, TTC8, NRXN3,
HIBADH, GPR146, CHST10, RAB32, NUP107, PLEKHH3, GMPS, DIPK2A, GRK5, BBS4, CNP3, PGR, SYN2, ZNF516, PMS2, CEP170B, HEXDC, RNF216, LOC770248, SCUBE1, DRAM1, IL8L2

Predicted targets, score 90 to 100 (286):
ABCE1, ACE2, ACYP2, ADAM10, ADGRL2, ADGRL4, ADNP, ADRA1A, AFDN, AGGF1, ALDH5A1, ALKAL2, ANAPC1, ARHGAP42, ARHGEF3, ARK2N, ARL15, ARSI, ASIC2, ATG3, B4GALNT3, BCL6, BHLHE40, BLM, BRINP3,
C16orf52, C1QTNF3, C2orf50, C5orf15, C8orf34, CACNA2D1, CADM2, CADPS, CAMK2G, CCDC171, CCNT2, CCSER1, CDYL, CENPV, CEP57L1, CERKL, CFC1, CHD1W, CHKA, CLRN2, CLTC, CNTN5, COL11A1, CORO2A, CPE,
CPQ, CRHBP, CSDE1, CSMD1, CTNND1, DCP2, DCUN1D4, DLG1, DNAJA4, DOK6, DPP4, DPY19L3, DUSP6, DYNC1I2, EBF2, ECHDC1, ECI2, EDN1, EDN2, ELK4, ELL, ELP4, ESRP2, ETFDH, F2RL1,
FAIM, FAM126B, FAM162B, FAM169B, FAM81A, FBXL20, FER, FGF12, FGFR3, FHL5, FLRT2, FRA10AC1, GABRD, GALNT2, GCG, GCSH, GDF9, GOLGB1, GOSR1, GPBP1L1, GPR12, GRAMD1B, GRHL2, GRIK1, GRM1,
GRM5, H6PD, HACD4, HAUS6, HDIP1, HELQ, HESX1, HLCS, HMGN5, HOXD3, IGDCC3, INHBA, ISL1, ITPR1, JAG2, KCNC1, KCNMA1, KCNQ3, KCNS3, KIAA1217, KLHL1, KLHL29, KLHL42, LAMA4, LANCL3,
LIN28A, LOC107050459, LOC107051909, LOC107052933, LOC420562, LOC421690, LOC427470, LOC428525, LRRCC1, LYPD6, MAGI1, MAP1LC3A, MAP2K1, MEF2A, MICALL1, MINDY3, MIOS, MNT, MOSPD2, MUT, MYCL, MYCT1, MYH15, N4BP2, NBEA,
NBL1, NCBP2, NETO2, NRG2, NSFL1C, NTRK2, ONECUT1, OSBPL3, OSBPL6, PAIP2B, PANK3, PAPOLB, PARPBP, PCDH7, PCDH9, PCF11, PDCD6IP, PDE10A, PDILT, PDLIM5, PDP2, PDXK, PENK, PEX14, PHC3,
PHLPP1, PHYHIPL, PLCXD3, PNLIPRP1, POF1B, PPP4R2, PRIM2, PRR16, PTBP3, PTP4A1, PTPRZ1, PUDP, RALYL, RANBP3L, RAPGEF2, RASA2, RIT2, RLN3, RNF111, RNF149, RNPC3, RPAIN, RPAP2, RPS6KA6, RSL24D1,
RSPO1, RWDD4, S1PR3, SALL3, SAP30, SARM1, SASS6, SAXO2, SCAMP1, SCNN1D, SDCCAG8, SEMA3D, SEPHS1, SERINC1, SFRP4, SGCE, SHISA2, SIAH2, SLC19A2, SLC1A1, SLC24A4, SLC25A26, SLC2A9, SLC30A10, SLC6A11,
SLC7A14, SLF1, SLITRK6, SMIM15, SMYD3, SNRPD3, SNTG1, SOCS6, SPATA2, SPIA3, SRP9, ST8SIA2, STAG2, STARD13, STK26, STYK1, SUCLG1, SULF1, TAFA2, TASL, TASOR, TBC1D19, TBC1D2, TCERG1L, TFDP2,
THSD7A, TLDC1, TLL1, TM9SF2, TMC1, TMEM108, TMEM117, TMEM128, TMEM255A, TMEM259, TMEM26, TNRC18, TOX, TP53INP2, TRERF1, TRIM3, TRRAP, TSEN15, TSHZ1, TSNAX, TSTD1, UBAC1, UGCG, USP20, UTRN,
VGLL3, VSTM2A, WDR26, ZCCHC6, ZDHHC17, ZDHHC21, ZDHHC6, ZMAT3, ZMAT4, ZMIZ1, ZNF644

Transcript models since retired from RefSeq, score 80 or more (506):
XM_015273517, XM_415450, XM_015280079, XM_015281836, XM_015291008, XM_015287687, XM_015295378, XM_015287430, XM_015284780, XM_004947264, XM_015297114, XM_015284226, XM_015288157, XM_004942276, XM_015299455, XM_015284480, XM_015287629, XM_015284942, XM_015295840, XM_015277659, XM_015284773, XM_015293181, XM_015291362, XM_015288169, XM_015286330,
XM_015280082, XM_001233410, XM_004942018, XM_015285389, XM_015291688, XM_015296177, XM_015279889, XM_015286430, XM_015291572, XM_015292274, XM_015297811, XM_015292157, XM_015281496, XM_003641316, XM_015284763, XM_418719, XM_015295662, XM_015295819, XM_015290688, XM_015275182, XM_015282801, XM_015294156, XM_015290667, XM_015294063, XM_015281931,
XM_015288829, XM_015275147, XM_015288323, XM_015286154, XM_015286151, XM_015289820, XM_015292153, XM_004943321, XM_015296473, XM_015296167, XM_015276104, XM_015278518, XM_015279525, XM_015284937, XM_015288175, XM_004940506, XM_004940324, XM_015279796, XM_015296341, XM_015291092, XM_015284939, XM_015295816, XM_015288164, XM_015275131, XM_015299620,
XM_015287628, XM_015288805, XM_015294792, XM_015276888, XM_015283385, XM_015296176, XM_015280252, XM_015277301, XM_015286331, XM_015281838, XM_004949280, XM_015275146, XM_015284475, XM_015290853, XM_015276893, XM_015290678, XM_015289949, XM_015288155, XM_015287892, XM_015277726, XM_015288288, XM_015297751, XM_015290948, XM_015276358, XM_015284767,
XM_015292497, XM_015278520, XM_015296387, XM_015290681, XM_015284947, XM_015288705, XM_015288313, XM_015284771, XM_015292151, XM_004940502, XM_015275148, XM_015286095, XM_015293618, XM_004949283, XM_015283089, XM_421969, XM_015279789, XM_004947757, XM_004939304, XM_015286333, XM_015284968, XM_015290680, XM_015284308, XM_015292036, XM_015290674,
XM_004940439, XM_015280137, XM_015287408, XM_415857, XM_015287415, XM_015274308, XM_015285367, XM_015290684, XM_015284200, XM_015280081, XM_015284514, XM_015287409, XM_015284477, XM_015285327, XM_004940500, XM_015289465, XM_015281494, XM_015292271, XM_004949285, XM_015288462, XM_015284784, XM_015284478, XM_015273531, XM_015293396, XM_414379,
XM_015288799, XM_015279794, XM_015284481, XM_015277249, XM_015289393, XM_015296178, XM_015292149, XM_015296523, XM_015289950, XM_015286432, XM_015285325, XM_015294320, XM_004942964, XM_004937722, XM_015282797, XM_015296422, XM_015291093, XM_015278496, XM_015295820, XM_015292001, XM_015277286, XM_015291583, XM_015278514, XM_015296168, XM_015294314,
XM_015284940, XM_004937731, XM_015284768, XM_015276045, XM_015289871, XM_015288150, XM_015280439, XM_015296182, XM_015284958, XM_015283428, XM_004940442, XM_004937506, XM_015288190, XM_004941832, XM_015279812, XM_015297292, XM_015290669, XM_015281248, XM_015276310, XM_015284398, XM_015290671, XM_015298934, XM_015286335, XM_015288034, XM_015287416,
XM_015284769, XM_015289592, XM_015277425, XM_004937723, XM_015294293, XM_004938372, XM_015280293, XM_004940501, XM_015288310, XM_015295817, XM_015288813, XM_015291737, XM_004938611, XM_004949695, XM_015290673, XM_015282469, XM_015299824, XM_015288306, XM_015289586, XM_015284776, XM_015291390, XM_015286424, XM_015285323, XM_015291689, XM_015284948,
XM_004943322, XM_015285321, XM_015276891, XM_004947756, XM_015288180, XM_015288151, XM_015297810, XM_015277714, XM_015296171, XM_015280448, XM_015281320, XM_421228, XM_015292152, XM_015275846, XM_015291974, XM_015288147, XM_015290668, XM_015301833, XM_015284774, XM_004936544, XM_015291593, XM_004936892, XM_015287411, XM_015287421, XM_015288148,
XM_004940505, XM_015295859, XM_015292067, XM_419890, XM_004949282, XM_426211, XM_015284779, XM_015282470, XM_015276889, XM_015278746, XM_015284827, XM_015284067, XM_015278649, XM_015290677, XM_015285483, XM_015301839, XM_015291576, XM_015288675, XM_015287631, XM_015280443, XM_015284479, XM_015288156, XM_015294808, XM_015282981, XM_015284782,
XM_015296172, XM_015289832, XM_015291611, XM_015288153, XM_015294324, XM_015290847, XM_015289428, XM_015283943, XM_015277523, XM_015284482, XM_015287441, XM_015277658, XM_015278513, XM_015283465, XM_015273121, XM_015296380, XM_015283940, XM_015296183, NM_204601, XM_015280879, XM_015276892, XM_015300408, XM_015288308, XM_015283516, XM_015277566,
XM_004941738, XM_015294313, XM_015293464, XM_015277822, XM_422416, XM_015281831, XM_015276890, XM_004940785, XM_015282802, XM_015284730, XM_015286149, XM_015292963, XM_015280105, XM_015276006, XM_015290666, XM_015282291, XM_015287427, XM_015290917, XM_015275439, XM_015297802, XM_015282673, XM_015283517, XM_015279011, XM_015290952, XM_015278204,
XM_015285322, XM_015279986, XM_015288317, XM_015277235, XM_015283879, XM_015286426, XM_015277657, XM_015287440, XM_015297107, XM_015291850, XM_015292964, XM_015284938, XM_015282028, XM_004938143, XM_015286429, XM_015285324, XM_015293465, XM_015276304, XM_015285326, XM_015296185, XM_015295550, XM_015292272, XM_015286423, XM_015288311, XM_015289427,
XM_015286152, XM_429808, XM_015285328, XM_015293112, XM_015278008, XM_015275149, XM_015288290, XM_015278522, XM_015300462, XM_015296173, XM_015290848, XM_015281860, XM_015284777, XM_015281497, XM_015297558, XM_015287423, XM_015287722, XM_414166, XM_015280670, XM_015281495, XM_015288307, XM_015300463, XM_015300112, XM_004943989, XM_004949108,
XM_015285053, XM_015291613, XM_015285144, XM_015284630, XM_015285054, XM_015282980, XM_004936887, XM_015294155, XM_015292642, XM_015285305, XM_015287410, XM_015289870, XM_015288228, XM_015287963, XM_015284765, XM_015288304, XM_015280445, XM_015291091, XM_015281255, XM_015291089, XM_015280251, XM_004949281, XM_015281249, XM_015289467, XM_015290670,
XM_015288794, XM_015286425, XM_015286428, XM_015287429, XM_001234280, XM_004936666, XM_015282803, XM_015288854, XM_015288309, XM_004940510, XM_015286411, XM_004942764, XM_015291612, XM_015296180, XM_004943320, XM_015281833, XM_015290852, XM_015280450, XM_015282211, XM_015298933, XM_015291090, XM_015288177, XM_015284787, XM_015284306, XM_015282378,
XM_015283944, XM_015300056, XM_015282804, XM_015288734, XM_015291577, XM_015281832, XM_015289573, XM_015277530, XM_015275266, XM_015281933, XM_015284766, XM_015287964, XM_015286431, XM_015279006, XM_015285055, XM_003641695, XM_015282982, XM_015287417, XM_015275834, XM_015302540, XM_015290672, XM_015287413, XM_004947914, XM_004949286, XM_015285073,
XM_004945079, XM_015281938, XM_015284199, XM_015287428, XM_015284770, XM_004935074, XM_015280138, XM_015282790, XM_015279875, XM_015280446, XM_015289589, XM_015275265, XM_015284279, XM_015291691, XM_004939667, XM_015292154, XM_015282030, XM_004949105, XM_015284307, XM_015296170, XM_015287424, XM_422361, XM_015295815, XM_015284941, XM_015273506,
XM_015280444, XM_015289468, XM_004938613, XM_004935632, XM_015295821, XM_015284781, XM_015295818, XM_015279837, XM_015284845, XM_015287426, XM_015292150, XM_004937725, XM_015282800, XM_015290845, XM_015278515, XM_015294322, XM_015280077, XM_015278922, XM_015290950, XM_015301230, XM_015282033, XM_015291564, XM_015287418, XM_015293455, XM_418493,
XM_015296484, XM_015301861, XM_015292294, XM_015295839, XM_015291610, XM_015277567
